Organism: Homo sapiens
Source: Harmonizome dataset ENCODE Transcription Factor Targets
Set type: transcription factor
Association: target gene-transcription factor associations by binding of transcription factor near transcription start site of gene
Measurement: transcription factor DNA-binding by ChIP-seq

Genes (2239):
ZNF655 RAP2B ZFYVE19 FRK CRYM ARHGAP22 SPAG7 CALU NDFIP2 FAS ZHX1-C8orf76 TDP2 PCM1 SQOR CEP63 DUSP4 SRD5A1 MYO1G LOC283332 NCK1 PPP1R8 MMS22L GMCL1 NME2 EEF1AKMT3
CSNK1G2 ABHD14A SLC25A40 ATP6V1D EIF5B SLC4A1AP LIMK1 CIMAP2 HOXA5 SCAND3 ERAP1 HERPUD2 JAK2 DNAJC21 LAMB1 GUK1 PLAU GIPC1 RUNX3 IGSF8 PSMD5 NPR3 CYFIP1 SLC35B3 ST7
ALOXE3 RNF113A LRRC1 PKN3 TMEM9 VPS18 VPS33B NQO1 CCDC50 TM4SF19 LDLRAD1 MIR1469 PDZD7 BIVM TRA2A FJX1 CC2D1B NDUFA1 CEP170 TNFAIP8 KIAA1191 SGMS1 ETFB HOXA11 ZSCAN25
TTC41P MRS2 SPATA12 PPM1D CNPY2 LOC113230 NIT2 EHBP1L1 MIR200C KCTD20 F3 VEZT NAMPT FNDC3B SNX33 NBPF1 CEP55 GLRX BTBD19 ERBB4 CDC40 LCN2 ARRDC2 PRR13 ANXA2R
ALG3 ARFIP1 LTBR WLS TUBGCP3 CEP126 CORO6 KRAS GMDS DNAJC27 CGRRF1 RANBP10 CRK POLR1C STAT3 GGCT ITPR2 TPCN1 PCNX4 OSR2 DAP EPCAM INCENP ULK4 FOXF2
PUS7L KIF21A LHX4 DBT MYO6 FOXK1 RAB30 TMEM60 MPHOSPH6 PCSK9 MTRR ETNK1 ZNF76 GNG12 PYM1 ECE2 SLC35C1 SARNP CDKL1 CAV2 ZNF687 MEIS2 STIP1 XK KCNJ2
SUFU BCL7C TRMT1L TM4SF19-DYNLT2B PRRG4 NDUFB1 TOMM6 NEK7 OPHN1 UVRAG PTPRU POGLUT3 PCSK1 PSEN1 FDPS SMAP1 RNF121 RELT CHEK1 MGA ODR4 MIR3650 PSMA5 GLI3 MTIF3
LSM1 SH2D2A ZNF219 SUPT5H CBLB EML6 TCF12 BOLA3 C1orf50 LIN7C ISCU THAP8 MICAL2 ZNF346 TNFRSF12A PGLS HACD2 SEMA4B MPV17 CARS1 UBQLN1 ALOX5 CEP57L1 POC1B-GALNT4 TMEM79
INKA2 PTPN9 BAIAP3 ACOT13 COQ10B PICSAR PTPN13 PTPRE RHBDD3 LEO1 MIR7-3HG TCEANC2 VTRNA1-2 SPRED1 TIPRL GORASP1 SLC38A1 PDLIM2 SYNJ1 POLR2M ACAD9 TNPO3 LOC100131564 TADA1 CYSTM1
GALK2 PRPF38B SBK3 ZNRD2 SAT1 DR1 SELENOT CTPS2 RBM7 CORO7-PAM16 IL40 ANKRD13C-DT DOCK9 RHPN1 GAB2 ADAR TMEM51 PDE4A PYGL PDZD8 PPP1R13L SACK1G CHDH DZIP1L MIR1204
SYS1-DBNDD2 EIF4G2 JUP PAPSS2 SMCR8 DDI2 PXT1 WDPCP CARMIL1 AP1G1 TENT5A EPDR1 ZBED5 NPAT EPS8 MRPL32 LCMT2 DPCD MDFIC PDE12 ANXA5 LOC100129361 KRT80 SMIM12 SCAMP1
CCDC18 GGA3 C1orf220 PHKB TKFC RAF1 DHCR24 TOR3A TTC21A DNAAF3 HSP90B1 LRP5 TMEM18 ABHD2 ABCC3 TIMP4 GPATCH2L RNF224 RASSF1 RAP2A ATF7 THAP12 CCDC159 DNAAF10 RNFT1
TWF2 COPS2 CHD1L AHCYL1 MIR4781 LDB3 KCNK15 MAGEF1 NARS2 TDRD3 NPTN TIGD4 ERP29 TRAF6 BLVRA DNAAF19 SFR1 SLC45A4 MAPKBP1 WDR77 TMPO ZNF408 C10orf95 RFC2 JKAMP
ZNF639 THG1L ZC3H12A MRPL46 LRP8 GORAB IL17RC AGO1 PLAAT2 C6orf89 LIPT2 ME1 PRECSIT TEX264 PPP4R3B C15orf62 AGAP11 SFT2D1 SKAP2 DIP2A SELPLG YAE1 ING1 USP24 MIR4663
XRRA1 CALHM3 GOLGA1 OTULIN IFNAR1 UBLCP1 PRCP UBE4B RWDD1 ZBTB41 MMRN2 ANXA6 ARIH2OS TMEM68 ZNF622 PLEKHA5 CCN1 ECD G3BP1 ZHX2 SACK1B FAM234B ELMOD3 COXFA4 LOC100506804
CPVL LRG1 SMARCA5 POLD2 CYB561 ZNF440 CMC2 AGGF1 PHTF1 RETSAT HINT1 SERPINH1 PIR DAG1 PRKAA1 JMY MSRB3 RWDD3 NUAK2 GOSR2 ARHGAP10 MIR3646 TMEM243 MYCBP PTP4A2
DNAJC22 ESPL1 PPP2CA KCTD21 TOP2A RASGRP2 ARMC10 ZC3H15 LRCH4 PCYT2 LRRC8B PSMA2 GABARAPL1 BRPF1 MAD2L1BP CD164 MIR3652 RHOBTB2 ANKRD33B HYCC1 THAP2 LOH12CR2 RSL24D1 MAP2K5 HEXB
PLXNB1 CLPB ISG20 MIR4453HG ITSN2 LINC02817 BCDIN3D WDFY2 LOC100133315 RASSF8 TMSB4X MFSD1 ANKRD12 RAPGEF3 OSBPL3 PEG10 THADA USP3 HIPK3 YWHAQ TOR1AIP1 BLVRB B3GALNT2 TARBP2 BORCS5
TFB2M NDUFS6 CPEB2 MAD2L2 MIR4669 TCHP ACTA2 C5orf22 LRRK1 BMPR2 LRRC61 RAB7A GOLGA5 AP4S1 POLA2 CD9 ANKMY2 BLZF1 EPB41 WASF2 RAP1GDS1 TSC22D4 CREBZF SMC3 NUAK1
YARS2 ARPC5L TTC17 ZNF184 RGL1 CLTC PRSS22 SLC45A3 NOD1 SLFN12 ARL2-SNX15 MED10 RNF145 BLTP3B ARHGAP5 S100A10 DPM1 RAB31 USP47 C11orf86 DRAM1 C7orf25 ABCB8 C21orf58 MCCC1
SLC35B4 UBQLN4 PDIA5 COPZ1 POC1B KLHL20 SERTAD4 WNT5A WDR62 FTL SUPT7L ZNF670 FASTKD3 MIEF2 PTEN FHIP2A MPND AKR1B1 CEP85 DBF4 FOXN2 SMPDL3A TMEM116 CHURC1-FNTB LOC153684
PEX3 NR4A3 ABTB2 RALA RTCA WDR54 NAA40 ADGRG6 EIF4E WDR93 STX6 C5orf34 SCNN1A TBC1D4 EIF2AK3 TGS1 TMEM132A SPICE1 HNRNPLL RAB5A TMEM258 COL12A1 MSLN STAT5A CHAC1
VCF1 RB1CC1 BOLA3-DT AFTPH BCKDHB WASHC4 CCDC163 ATG12 ZC3HAV1 DZIP3 MAP3K13 PRXL2A CKLF SLC22A15 KSR1 HYKK SIAH2 RAD50 TMEM51-AS1 PEX13 ARAP3 APPL1 EFCAB7 PDCD6IP BZW2
TNS4 SLC33A1 PRH1-PRR4 MOB3C CREG2 CNST AGL STRN3 CEP152 SH2D3A OGG1 ACY1 TMEM43 C11orf71 SLC35G2 ZFC3H1 BCL9L TMEM38A OSBPL2 PMS2 CFD DKKL1 ANKRD13B LOC646626 ANLN
BLTP3A DMTF1 KIFBP DENND4B PPP1R3C PDE3A MLEC NDUFS3 GDPD5 MAP3K6 C12orf60 PPT1 SIPA1L3 FRYL TRIM44 ZDHHC17 NUP85 MCFD2 C1orf226 ELMOD2 SLC19A2 GADD45A CCDC87 TRAPPC3 S100A2
DCAF11 TGFB3 VWDE VAMP4 GOLPH3 PPP1R12B GUCA2A LINC00114 TCP11L1 CFAP69 GANC CBLL1 EPAS1 P4HTM APBB3 NOLC1 DMXL2 FEM1B SLC12A4 VCL PIP5KL1 ATP1B1 CLDN16 RPS6KB2 LOC729506
CENPH ITIH4 AP5Z1 SIX2 YOD1 LOC648987 POP7 DDX39A PPP1R15B MANBA LYPD3 PIN1 DTL SLC2A13 PMF1 RAET1E MIR4257 WDR26 STRAP CPNE2 SERGEF VTN MMACHC BEND6 S100A4
RCC2 CBR3 MAB21L3 MNX1 ESRRA FKBP14 MTMR12 FSCN1 PMF1-BGLAP WASL MIR3654 SFN SARS1 LOC728730 ANKHD1 ABITRAM MICOS10-NBL1 MANF PRPF38A TJP2 HARBI1 TP53I3 TRIP13 KMT2D RNF149
KLHL7 ITGB3BP RTN3 CDK18 LOXL4 SF3B4 SCAF11 BRMS1L SART3 LAMC1 RCOR3 PPM1J TAB3 EIF2B5 MIR4289 ACSS2 TLNRD1 APPBP2 STK38L HDAC7 SH3RF2 ZNF503-AS2 WBP11 CEPT1 KIAA0319
GOLM2 HADHA VPS45 ADAMTS4 POLD4 HIPK1 DEDD DHRS3 NCOR1 ITGB8 NCEH1 RAB6A LOC100287944 TSNAX DGKE RAB11FIP2 RALB ABHD14A-ACY1 RAB14 CRY1 FOSL1 BHLHE40 MORN4 INSIG1 RUSC1-AS1
UPRT IL17RB ADPGK ABCG1 DNASE1L3 SPTBN4 PCF11 HOTAIRM1 POLL CCDC127 HM13 TAF13 RDH13 TMEM222 ZMYND12 TCTN3 L3HYPDH UBXN1 SNCG ARF5 TMEM14C LINC02908 PRPF19 PGM3 DDX31
FOXD2 CASKIN2 RPS6KA4 DENND1B POU2F1 PCOLCE2 SP4 TRAF3IP2 COX11 MIR611 AIFM2 EIF2S2 VAMP1 EPB41L4A PARP14 CD55 MZT1 ILRUN TMTC2 CAMKK1 LAMB2 CPSF2 COL25A1 ARHGAP1 CIB2
DUSP1 ITGA2 NAA16 LOC100130987 ERLIN2 TSC22D2 CIMAP1C LAMB3 MEIS1 KLHL30 ACTB RPS6KA1 UCP2 DNAJC4 FZD7 TXNL1 SMG7-AS1 B3GNT2 CLDN9 PTPRH EEF2K SEMA3C NAB2 PRRC2C KBTBD4
SLC25A24 KITLG DYNC2LI1 CACYBP HCFC2 NQO2 VDAC1 ATP5PB SLMAP ROPN1L STAM2 PRKAR1A QRICH1 MARCHF5 CEBPB GCHFR AP4B1 CCT5 ATXN1 PHLDA2 PFDN5 DNAJC14 PPFIBP1 EIF2A LINC00239
VPS13C PPP1R14B TENT5B SARM1 MEGF9 HTR3A PDCD6 ZMYM6 ANTXR1 CSRP1 ELP4 CPEB3 MIR4734 ABCD3 LOC100507634 POLR3G PLEKHA8P1 NFKB2 GABPB2 SARS2 PLK3 DNAJC16 F11R KIAA0513 RABGAP1L
PTER RASAL2 SKIC3 RILPL2 CDC42BPG BTG3 C2orf15 MUS81 DLG2 TBX3 SLC26A6 CILK1 EGFR PPP2R5A LIN28A SDHA ZFP64 PLD1 ITPR1 S1PR4 MEAK7 CSDE1 DHX38 YIPF3 ADGRG3
NUP153 DISP1 AMOTL2 MRPS30 CDC14A EIF3D COX14 RBM45 PRDX5 TMEM205 PTGS2 UEVLD LOC100505782 FLII AXDND1 YIPF1 KIAA0040 SLC25A28 HSPBP1 JPH2 RNPEP ZNF436-AS1 HPS3 MLLT11 AP1S2
ZNF689 BNIP1 RAMAC IQCH SMPD2 CCDC34 AP3S2 MORN2 MRPS5 RCOR2 VDR DXO CHMP2B AFG1L ITFG1 DNAJC27-AS1 PHTF2 RP1L1 CCNO NOL7 TIMM10 AKR1A1 CNOT8 MTR ACP6
ALX1 TFAP2C HIBADH RWDD2A TARS1 CDK2 SIKE1 ATAD2B C2CD5 CEP83 CD44 NPAS4 GPR108 AMACR MFSD12 GSTK1 MBD4 CAB39L TMEM87A ATM CHCHD4 CFL1P1 B3GAT3 ZIC2 APBB2
SSR1 FASTK ATP5MC1 RHOF EMC8 BICD1 RO60 MTNAP1 RIPOR1 TULP3 EFTUD2 GLRX2 INTS1 OPN3 UACA DGAT2 TSEN54 EDEM1 RAB11FIP3 GFOD2 ZYX CEP290 MYO19 RNF34 EPS15
PTPRK PLSCR4 ESYT1 MAP3K14 ADAMTSL5 LSM3 VTI1A CCNC KAZALD1 MAPK14 NEK2 DDIAS BLOC1S1 ZYG11A IGBP1 DSP TUFT1 IFRD1 STK40 LOC374443 NADK2 GAPDH FAM135A TMED7 NUCB2
PRCC SYNC PFN1 UNC93B1 SLC67A2 EXTL2 MAPRE3 REL CERS5 RXFP4 SDCCAG8 ALCAM ASB9 FADD TENT5C NPR1 TPD52L2 IRS2 HEXA-AS1 HOXA1 TMEM238 BLOC1S1-RDH5 GOLIM4 MIR4492 TAX1BP1
PSMB4 THAP10 CREB3L2 PDK4 RHOBTB3 MED30 SNORA14A RNGTT GSDME CCDC112 ST7-AS1 PDP2 SLC30A7 FAM168A WASF1 SND1 C3 METTL13 LOC100132356 PGD TMEM106B TIPARP-AS1 ARRDC1 SRGAP1 TSNAXIP1
FDX1 SPRY2 S100A1 CYSRT1 RBM15 CTTNBP2NL TRIM47 HSPA4 ARSJ RFX1 DRC9 IDE GJB3 SEC22B ALS2CL FYCO1 ANKRD42 STXBP3 TMED7-TICAM2 ASCC3 HOXC13 ABHD4 DAB2 PLA2G4D TMTC3
S100A14 MST1P2 DUSP10 HOXC11 DROSHA ADM SPATS2 ASAH1 MAGI3 FBXL17 ICE1 IBTK TNS2 CACNA2D3 AZI2 CMBL ODF2L LMBR1L KIF20B PSMD3 SLC39A13 EGR1 TIPARP MCIDAS P2RX5-TAX1BP3
PLOD3 CLIC3 PHYKPL TMEM106C CYP51A1 FLYWCH1 TMEM214 ZBTB7B DNM1L COASY BASP1-AS1 ANKRD13C UGP2 LMBRD2 CDC37 EIF3J CLSTN1 MEST AP3S1 SNX3 AFG2B MAP3K12 DNAJB2 CSRNP1 FOXP2
CHRNA9 DPP3 FAM216A ZFP91-CNTF MARK2 IVNS1ABP ADAT2 XPC SCAND1 CAMLG PSMC3IP ALKBH2 SRFBP1 FMC1 JADE3 INTS13 INTS5 PARP3 ZBTB47 AK4 EXD1 PLEKHH3 ARHGAP5-AS1 RFC5 SULT2B1
EMSY KRT16 LOC91450 RNF139 COMMD9 BTG2 ARL4A CRY2 IQCB1 NES TTC33 NAP1L1 SMG5 GAS6 LOC100128164 PIR-FIGF GALNT4 ZFP36L2 ARL2 ACTR1A CABLES2 ARIH2 GPR157 RAB5B CLDN4
DUSP14 SCML2 NDUFC2-KCTD14 BRD9 RUVBL1 LINC02716 NIBAN2 TMEM126B RRP9 FNBP1L PAAF1 GLCE YIF1A IQCC TRIB1 ANAPC13 ZBTB35 SHTN1 FBXL13 SLC25A35 ARMC5 LHX1 ADIPOR1 JMJD1C ITSN1
ATAD1 PCNT HLTF MYO1B DYNLT3 PPCS PMVK LITAF CDC50A BASP1 TFCP2 C19orf44 TAGLN2 CDA TMCO1 LZTFL1 PCGF1 HAUS8 PCYT1A NECTIN3 CHMP4B MAN2A1 KIF22 SLC25A27 PJA2
LRRC49 NAGK SENP1 BCL10 PHGDH NNT IL27RA RIN1 RAVER1 SLC36A1 AQP5 MTMR11 OXCT1 PCGF2 SLC35A4 XYLB PFKM IL6R CEBPZ FIRRM MIR1181 EMP2 DECR1 IFI30 BRAP
WWC2-AS2 TIPIN SNX13 AIMP2 PAK2 MTMR9LP OGT CCDC186 TP53INP2 PRDX2 WWC2 CGAS PHACTR4 PVT1 ACBD6 HAX1 SEPTIN7 HMGCS1 KCNK5 SP1 PRUNE1 CHP1 TSNAX-DISC1 ATR MCAM
DDX1 PRKAB2 SMAGP USP35 MIR1250 TRAM2 CFAP36 LRIG2 OSGIN1 SKA3 ALDH3A2 DOK1 RAB27A ADGRE5 MICOS10 IL1RAP LOC145783 LRIF1 MARCHF6 MTFR1L NRDC SEZ6L2 IER5 CLSPN IGFBP6
LAPTM5 NSUN2 RNF13 KLHL35 PPP2R5B BCAR1 TMEM184A ZNF691 RAD1 ZMYM3 SEC63 FBXW7 IL6 TXNDC9 KLLN TMEM138 TOGARAM1 EMP1 BAG3 GALM RASSF3 DCLRE1B CSAD MAP1LC3C MSH6
GRWD1 DPH6 PEX16 TNFRSF21 GAS2L3 EEPD1 CYB561A3 DDA1 UBE2J1 FGFBP3 LINC00482 STOM CELF1 GLB1 HIGD2B CSF1R SLC35B1 ACCS SAXO2 DLST LOX MAN1A2 CLNS1A CXADR TMTC1
SOST FEN1 PACSIN3 THRB EXT1 ABCG2 ST7L RIMOC1 EPM2AIP1 SLC9A1 CLDN1 SLC67A1 RPAP3 ZNF674 LYRM4 ADAMTS5 GNAI1 POC1A TMEM107 NT5C3A PTGES CCDC90B HLX INTS4 POGLUT2
IKBKG ACTR3C TES SPRTN SYPL1 VSIR WDR35 MVD TMEM109 ERCC6L2 PLEKHA8 COP1 MEX3B PLEK2 PEX11A VPS50 VPS37B LIMA1 JOSD2 SOX4 SACK1A CDK2AP2 CRNDE RPS6KA3 SSBP4
RSPRY1 KHDC1 TXNL4B ANXA4 LINC03033 ZNF335 TBX6 SLC9A3-OT1 ELANE CLCN6 KLC1 LTO1 TPBG ENTPD7 FURIN PGM2L1 FOXJ3 SNX14 CHMP3 METAP2 LINC00111 PPIH MUC1 FGD6 GADD45B
ARF3 PREPL NSL1 WNT11 LOC440028 CD2AP DRG2 C21orf91 MBOAT1 ERCC6L2-AS1 PANK1 ARID2 ZNF425 AKAP1 PNO1 PAXBP1-AS1 CD46 ADAM15 NDUFC2 ABCC4 HCG25 TMEM62 BCAR3 SERTAD4-AS1 C1S
CRABP2 SCN4A CNOT4 SLC38A5 CRELD1 HNRNPUL2 YWHAG SLC16A1 TUBB3 LETM2 MATCAP2 HMGN3 ZNF767P RHOD WNT2B TPI1P2 VSIG10 UNC13D GPER1 LPXN MRPL57 ASB7 P2RX5 ANAPC15 CC2D1A
ARL14 ARF4 CD59 CPLANE1 E2F2 UPP1 ZNF497 COX4I1 SSH3 TMEM59 PLOD2 MTARC2 PPTC7 EFNA1 PTPN14 ITGAV ACSL5 RUNX1 PSRC1 ACOT9 MBLAC2 BUD31 ATG16L2 SBF2 PSMC3
CPSF7 PRMT2IP ZNF277 RPL28 MICALL2 BHLHE41 LINC00313 FLVCR1 ASPHD1 ZNF697 ZNF438 PITPNM1 PHLDA1 MLH1 CASD1 GNPAT SKP2 CFAP298 HEG1 CASP7 SREK1 WDR59 TRAPPC2 ANXA11 LZTS2
MIR4453 ATN1 PRR15 HNRNPM SFXN3 TFAP2A GPBP1 EIF3A DOCK4 CCS DRC10 MTF1 FARS2 LINC00324 S100A12 ANKRD46 SMIM7 GBA1LP GDAP2 SESN1 MPC2 FBXO3 MED28 ITFG2 PARVA
FITM2 PTPN1 SETD7 SH3BP2 MBLAC1 OXSR1 PDLIM1 ARHGEF2 TUT1 MOCS3 RNASEH1 PIGC CFL1 EDN2 MAPDA PIGW POLK PSME3IP1 ZNF436 LOC100289495 TMEM267 ATG101 PCNP LRR1 CMC1
RPS27L NCSTN DCAF6 PRPF40B MELTF TTC7A CD160 STING1 MRPL21 ZFP91 NUP88 RND3 RTN4 MRPS7 LOC100272217 RPS27A EVA1C CREBL2 STK10 ATPSCKMT SPEF2 RP9P SLC27A2 FGFR1OP2 GNS
MDH1 ANKFY1 ATG2A SMIM8 COA4 CTTN CALR3 LINC00525 HSPB8 PLCD1 LATS1 ZHX1 NR1D1 SDHC CERT1 FSAF1 ATP6V1B2 SPCS2 PLXNA2 DCAF8 LIN52 KRT7 KLHL12 CDC42SE1 MIR4795
PLPP1 SCYL3 SMARCD2 NME7 IFT20 EMP3 SWT1 AGTPBP1 ST7-OT4 EXOC8 TRPM7 HS2ST1 SNORA3A TPRA1 AMN1 DRAM2 ZNF670-ZNF695 S100A13 HS1BP3 ZNF780A DESI2 EYA4 MON1B ZNHIT1 HEXA
ITPKC CAP2 USP43 PTP4A1 ITGA5 CASC2 BORA ENO2 HOXC10 ANGPTL5 TRMT5 OTUD7B NLRP1 SELENOK ASXL1 HTATIP2 RHPN1-AS1 CAPN2 CORO7 RSRP1 GPAT3 GARS1 SLC60A2 PHLDA3 MADD
MESD LSR CFAP119 OFD1 NDUFS2 MINDY1 NDUFAF7 DIAPH2 LINS1 TMEM105 CLU RHOC DHX57 ESCO1 ZNF823 CAND1 TMEM198B SUPT4H1 SPAG5 CTDSP2 ZNF740 LOC100270746 LOC647323 TAF12 IFT80
GTF3C4 SEC62 DENND2C TRIP6 PLD6 COA1 SPATA33 TSPAN1 KLHL24 ZFAND3 BAG4 TTC32 DDX20 AMIGO2 DBNL ZFYVE16 ALDH6A1 SETDB2 GYG1 INPPL1 CKLF-CMTM1 ANXA3 SNX4 FOS RICTOR
CPNE8 DCAF7 PTK6 MIR92B ARAP1 PITPNC1 STARD4 DLEU1 ZC3HAV1L FKBP9 FAM149B1 MYLK-AS1 LUC7L2 ZNF496 CD63 OSCP1 TSG101 LENG1 CACNB3 KIF9 AATF EFR3A BDNF-AS TPP1 SLC10A7
SLC9A8 NBL1 CAPZA1 ADAMTS1 TATDN3 MRPS35 CEP295 KLHL18 SERPINE1 HOXA11-AS LINC00339 PCCA GPR3 AHNAK NAGPA MTCH2 ZNF860 ZBED3 KRT19 MPZL1 TRPC4AP FBXO24 IRX5 AKIRIN2 INF2
LAMA5 SPAG16 SLC16A5 CRIM1 ARMC8 DLX4 RABGEF1 TEAD2 ATF3 LOC100506207 CTR9 CENPN TGFBR2 ALG8 PARP4 COL7A1 FAF2 DNAJC17 ORMDL2 GOT1 S100A9 MRPS16 LY6K CDK13 PIGL
SEPHS2 PPM1L MINDY2 LGR4 ZFYVE27 GXYLT1 SNX15 CLTB TTC9C IP6K1 ARL1 ARSK GPN3 UTS2B EHD1 MYH16 GATAD2B TRAPPC12 RELCH PAIP1 TRIM8 GOLGA4 ZNF774 SGTA NOM1
DPY19L1 RAB29 SPR CAPG ACAD10 SF1 PDSS2 SLC25A45 ABCA2 SLC1A3 NACA CRYGN NIPBL MAPK6 TBC1D12 RPAIN MECOM CYB5R5 PHF14 RBBP5 RUNDC1 TMEM139 HLCS CACNA2D1 SLC35G1
CRYZL1 CYRIB EYA3 DDB2 MIR4426 KLHL28 OAS3 ALAS1 MIR4756 PUS10 P3H1 REEP5 STXBP4 NAXD MIR3935 EWSR1 IGHMBP2 RNF223 ZDHHC6 KLHDC9 RNF40 POLR1G NFE2 RP2 IL6ST
TUBE1 LINC00265 CHKA SLC17A5 SLC26A1 HADHB P2RY2 SLC25A46 EIPR1 FGF2 PPOX POLRMT STAT6 NEMF TMPPE AAGAB FRAT2 MIR4434 CAVIN3 SLPI NEK6 IMMP1L LNPEP TNPO1 CCNH
WDR87 PDAP1 IREB2 ALKBH5 ZNF44 SMC4 EFHC1 PSMD11 TRIP10 SGCE FAM50B SLC22A4 RSPH1 SLC30A1 LMLN MON2 IRAK4 TMEM14A AIP GOT2 TSKU SUPT16H CDCA7L DENR SPATA2L
LOC100130451 LINC00526 ABCA15P STPG1 EAF2 CAVIN1 MATCAP1 CYP39A1 ANKHD1-EIF4EBP3 DUSP6 GLTPD2 RAD52 OSER1 SLC8B1 MET SFXN4 CLHC1 TOP3A RNF2 SECISBP2L EIF4EBP2 LRP1B CIP2A RNF187 AGMAT
SH2B3 SAMD13 RIC8B LMNA OSBPL8 PALS1 MYO9B PTPN11 SYAP1 PLPP2 TNFAIP1 ATG13 PEX5 MAP7D1 BBS9 POLD3 FA2H LEKR1 ARHGEF17 METTL18 AVPI1 SH3BGR TCP11L2 IL24 LOC100288911
MYG1 PAPOLA DDB1 FLVCR1-DT APP MYO10 LOC440600 FBXL18 PMEL FBXW11 BMAL2 FAM229B COPB2 ISCA1 LAMTOR2 EFNA5 MAP4K3 NHS GSDMD CTDSPL2 MLLT6 PSAT1 RBM4B PSMB8 MRPS24
SLC38A9 TXNRD1 MARK3 POLG GTPBP2 SYS1 TMEM170A GYPC MIR4710 RETREG2 ST3GAL1 C3orf52 EFL1 ASH2L NANP DRAXIN CHTOP AARSD1 KMT5C NPL HNRNPUL2-BSCL2 NUMB ATP6V0B GPHN FUCA2
AHR ID3 MPZL2 NIPAL3 BRME1 CAMKMT C1orf53 BRIX1 NTRK1 PLAAT3 ANP32E CTF1 MIR3661 GPRC5C PDLIM7 STRIP2 PPP1R3B ATP5MC2 SLC49A3 ETS2 CHLSN TIMP1 ERBIN FAAP20 PPP1R21
PFKFB2 INTS7 DENND3 CD58 CNPPD1 PPIL6 RPIA CTNNAL1 SMG7 CFAP43 LAMTOR5 LSM14A CTSL CAT MIR4519 FBXO4 MRPS12 NOS1AP KCTD11 SPAG5-AS1 STX3 DNAJC7 ERBB3 CAP1 MDFI
ATL3 RHOQ IFT122 CA5BP1 PLLP INO80B ITPR3 ABCA5 CAV1 ANO6 MRPL37 SMAD3 CTSZ UBE2Q1 CTNNA1 PIGN PLPP3 TMED4 MIOS EIF2S1 WDR3 CSRP2 BBS4 MAL2 SYT12
DEPDC1B MGST3 MIR2110 SLC38A6 RNF141 FOXJ2 PRSS36 DTWD2 TPR CD109 M6PR PADI3 LOC284648 CCDC88A REEP1 IGF1R SSTR1 METTL21A OTUD3 IKBKE CHCHD3 PKN2 KIFC3 SNX10 JTB
LHFPL2 ACAD11 CHMP1A MTHFR JUN COPA SLC35F6 ORC1 LCA5L HCN3 LETMD1 IRAG1-AS1 RPL27A ACAP2 THEM4 INO80B-WBP1 MIR7-3 EPS8L3 TRIO CSNK1G3 SDHAF2 TMEM63A SLC12A3 AP4E1 TBL1X
CEP350 TP53BP1 MRPS11 COQ8B TENT2 EDEM3 ZSCAN31 WDR44 LOC644961 LOC100287036 EIF3M HELZ PHLDB1 FUBP3 VPS53 COBL ISOC1 RPUSD3 EEF1AKMT2 BLOC1S2 ZNF503 NKIRAS2 MRPL36 ETFA ABHD14B
ENO3 ETV3 OSBPL10 TRMT112 IGF2BP3 CUTA IQCE SERP1 DTNB HRH1 ARPC5 METTL1 MIR762 NEK9 DYNLT4 SELENOF NDFIP1 CHURC1 WNT9A CSNK1A1 FADS3 IPO13 COMMD2 UCHL5 MBNL1
LINC00472 ZNF398 NDRG1 CLCF1 SESN2 PIP5K1A TMED5 PTGER4 NIPAL1 ELP1 OSMR PRRT1 WWTR1-AS1 RNF138P1

Gene list: SMARCC1
SWI/SNF related, matrix associated, actin dependent regulator of chromatin, subfamily c, member 1. The protein encoded by this gene is a member of the SWI/SNF family of proteins, whose members display helicase and ATPase activities and which are thought to regulate transcription of certain genes by altering the chromatin structure around those genes. The encoded protein is part of the large ATP-dependent chromatin remodeling complex SNF/SWI and contains a predicted leucine zipper motif typical of many transcription factors. [provided by RefSeq, Jul 2008] (NCBI Entrez Gene Database, 6599)
Link: http://www.ncbi.nlm.nih.gov/gene/6599
